GO0048246 macrophage chemotaxis
Homo sapiens, miEAA, miRWalk GO mature

microRNAs (12):
hsa-miR-1-3p, hsa-miR-124-3p, hsa-miR-125a-5p, hsa-miR-148b-3p, hsa-miR-155-5p, hsa-miR-192-5p, hsa-miR-215-5p, hsa-miR-24-3p, hsa-miR-26b-5p, hsa-miR-335-5p, hsa-miR-34a-5p, hsa-miR-98-5p
